Organism: Homo sapiens
Source: DisGeNET, curated associations
Class: Disease or Syndrome

Associated genes (5):
- APOA1 (apolipoprotein A1): score 0.70; CTD, GENOMICS_ENGLAND, UNIPROT; 8 papers
- B2M (beta-2-microglobulin): score 0.70; CTD, GENOMICS_ENGLAND, UNIPROT; 1 papers
- FGA (fibrinogen alpha chain): score 0.70; CTD, GENOMICS_ENGLAND, UNIPROT; 3 papers
- LYZ (lysozyme): score 0.70; CTD, GENOMICS_ENGLAND, UNIPROT; 4 papers
- GSN (gelsolin): score 0.30; GENOMICS_ENGLAND; 1 papers

Disease: Amyloidosis, familial visceral
UMLS: C0268389
